Gene set: Wound Healing (GO:0042060)
Species: Homo sapiens
Database: Enrichr library GO Biological Process 2026
Set type: genes annotated to a Gene Ontology biological process
Resource: http://www.geneontology.org/

Genes (83):
ALOX15, ANO5, ARHGEF19, ARL8B, C6orf89, CHMP1A, CHMP1B, CHMP2A, CHMP2B, CHMP3, CHMP4A, CHMP4B, CHMP4C, CHMP5, CHMP6, CHMP7, CLDN1, COL3A1, CORO1B, DCBLD2, DSP, DST, ENG, EPB41L4B, EPPK1,
ERBB2, ERBB3, EREG, EVPL, FER1L5, FGF1, FGF10, FGF2, FZD7, GATA4, HMOX1, HPSE, IGF1, INS, ITGB3, JAML, KRT6A, LACRT, LRG1, MACF1, MIA3, MMP12, MYH9, MYOF, MYOZ1,
NACA, NF1, NOG, NRG1, ODAM, PAK1, PDGFA, PDGFRA, PLEC, POFUT3, PPL, PPP3CA, PRCP, RAB3A, RAF1, SCARB1, SLC11A1, SMAD3, SMPD1, SPRR3, SRF, SYT11, SYT7, SYTL4, TGFB2,
TGFBR1, TPM1, TRIM72, TSKU, VPS4A, VPS4B, WNT5A, WNT7A
